ZNF708 (zinc finger protein 708)
Homo sapiens, ChEA3 tissue library, hematopoietic

Content: genes co-expressed with the factor in samples of this tissue

Co-expressed genes (300):
CTD-2318O12.1, OR11L1, USP17L21, QRSL1P1, RP11-383J24.2, PLEKHG5, USP17L13, USP17L18, RP11-22B23.2, RPSAP16, TSPAN9, PRDM5, PGAM2, HCG4, RDH11, RP11-349G13.3, ATG16L1, RAB21, USP17L17, ZNF382, RP11-1082L8.1, ARHGAP8, ANO10, CABS1, PRELP,
SNX29P2, PMS2P3, GGT6, PTBP2, HAMP, DMPK, PIGR, IFITM8P, MOGAT3, RP11-108K3.5, USP17L24, USP17L25, USP17L26, TCF23, KSR2, TACC2, A1BG, ZNF843, BTG1P1, MYO15A, PRSS27, AC068724.1, ZNF630, CREBRF, CA5A,
RP11-551L14.7, MYH7B, DRAXIN, RP5-996D20.3, ZFP28, SH2D3A, TFAP4, ZDHHC8BP, PLPP2, RIMS2, AC073065.3, TRAPPC2, AGMAT, UNC45B, AC093642.5, CYCSP11, DNAL1, FITM2, ZNF793, SESTD1, Z97634.3, SCN3B, USHBP1, FBXO27, GLB1L3,
KCNK3, PDE4C, C2orf92, SCIN, MTFMT, WDR73, PLA2G4C, RNF217, SAMD5, POGLUT1, PDZD9, RP11-382D8.5, LRRC74B, SLC30A2, SRGAP3, PRR16, SLC29A4, CTRC, CHST6, SYP, MAS1, RP11-263K4.1, PPP5D1P, SLC47A1, STMND1,
IPO9, RP11-231P20.2, CIBAR1P2, AC231657.1, TSLIG3C, STAC2, TSPAN10, PCDHGA8, CYBRD1, TTLL9, CCDC198, BNIP3P28, UBE2Q2P1, RP5-961K14.2, PSPN, YWHAQP5, CHRNB4, ADAM29, DACT3, ZNF713, CENPL, FRMPD1, EXD2, PRKN, PHLDB1,
ZNF599, HCN1, ZNF774, FUT2, SYNPO2L, KLC3, FER1L4, FBXL2, RP11-15G8.1, GHR, SLC28A2, MIR9-1HG, STRA6, PRR27, LEP, AGBL3, ATG10, IQANK1, MDS2, ADGRF1, RPSAP37, PLXDC1, HOXB13, FLT3LG, KCTD19,
RP1-102G20.4, AP4S1, RERG, RP11-169L17.3, CMB9-22P13.1, UBA6, GTF2IRD1, RNF222, VSTM4, SLC1A2, TMEM130, AC010287.1, NPFFR1, POPDC1, RP5-877J2.1, RP11-484L7.1, PRELID3A, HERC2P8, SLC52A1, WSB2, ARHGEF4, AC005176.2, SENP8, CATSPERG, CTC-543D15.1,
RAB36, SPAG1, SSTR2, RPLP0P2, CA6, GRM7, AL022397.1, RPS7P3, TRPV3, HERC2P5, P2RX5-TAX1BP3, KCNH6, CCDC40, RP11-617J18.1, HES2, DYNC1I1, IGSF1, KLHL35, VENTXP4, CH17-472G23.2, ITIH5, COL27A1, LGI1, CFTR, LRRC56,
KIRREL3, TNNI1, GPR156, STX2, CA14, SULT2A1, CDON, PRR19, KIR3DX1, LRRC74BNL, ZFP14, UBAP1L, CATSPERB, TRMT10B, SLC7A14, AC007347.1, RP11-286N22.8, NPHP1, AC016712.1, NANOG, NOTO, RP13-130D24.1, ZNF221, DMGDH, ADGRG2,
SIM2, TPD52L1, PROSER3, PCDHA10, XPNPEP3, FAM227A, SPIRE2, CYP4F8, PROM2, ZBTB8A, MRPS18B, TTC16, AC073657.1, WNT9B, EFCAB12, FAM151B, DNAJB14, SLC6A4, RP11-347C12.3, PTK6, MOBP, TLCD2, SCRG1, RP11-325E5.4, FFAR4,
SLC1A6, AL049794.1, RP13-198D9.4, MORN3, FAM3A, LRP2BP, MOCS3, GALNT16, GTF2IP7, LRMDA, PTGR2, FBXW10, NMNAT1, ZNF850, AGXT, AC012454.4, RNF207, CFAP221, ZNF969P, RP11-167P23.4, ATP6V0D2, RPL21P135, ATXN2, RP11-680E19.1, WDR17,
WTIP, BMP7, FBLIM1, ZBTB8B, C3orf70, RBFOX3, CLBA1, ALDH8A1, ZNF462, ARHGDIG, TINAGL1, SHE, CPT1C, RP11-345J4.5, PCDHA9, LRRC36, PCDHA5, CCDC27, ARHGAP28, RGS9, SLC51A, HMGB1P39, RP11-266L9.1, DENND2C, DENND2A
